Organism: Danio rerio
Source: Gene Ontology annotations
Aspect: biological process
Evidence codes: IBA biological aspect of ancestor

Genes annotated directly (1):
- bicd1a (BICD cargo adaptor 1a): involved in, IBA

Further genes annotated to more specific terms (2):
cep19, pcm1

GO term: microtubule anchoring at microtubule organizing center
Any process in which a microtubule is maintained in a specific location in a cell by attachment to a microtubule organizing center.
Identifier: GO:0072393
Synonyms: microtubule anchoring at microtubule organising centre; microtubule anchoring at MTOC
Parent terms: is a microtubule anchoring
Child terms with annotated genes: microtubule anchoring at centrosome (2)
